Organism: Homo sapiens
Source: Harmonizome dataset HMDB Metabolites of Enzymes
Set type: metabolite
Association: protein-metabolite associations by manual literature curation
Measurement: association by literature curation

Genes (77):
- ABCB4 (ATP binding cassette subfamily B member 4)
- APOA5 (apolipoprotein A5)
- ARFGAP1 (ARF GTPase activating protein 1)
- ATP10A (ATPase phospholipid transporting 10A (putative))
- ATP10B (ATPase phospholipid transporting 10B (putative))
- ATP10D (ATPase phospholipid transporting 10D (putative))
- ATP11A (ATPase phospholipid transporting 11A)
- ATP11B (ATPase phospholipid transporting 11B (putative))
- ATP11C (ATPase phospholipid transporting 11C (ATP11C blood group))
- ATP8A1 (ATPase phospholipid transporting 8A1)
- ATP8A2 (ATPase phospholipid transporting 8A2)
- ATP8B1 (ATPase phospholipid transporting 8B1)
- ATP8B2 (ATPase phospholipid transporting 8B2)
- ATP8B3 (ATPase phospholipid transporting 8B3)
- ATP8B4 (ATPase phospholipid transporting 8B4 (putative))
- ATP9A (ATPase phospholipid transporting 9A)
- BDH1 (3-hydroxybutyrate dehydrogenase 1)
- CEPT1 (choline/ethanolamine phosphotransferase 1)
- CHKA (choline kinase alpha)
- CHPT1 (choline phosphotransferase 1)
- CLC (Charcot-Leyden crystal galectin)
- LCAT (lecithin-cholesterol acyltransferase)
- LPCAT1 (lysophosphatidylcholine acyltransferase 1)
- LPCAT2 (lysophosphatidylcholine acyltransferase 2)
- LPCAT3 (lysophosphatidylcholine acyltransferase 3)
- LRAT (lecithin retinol acyltransferase)
- LYPLA1 (lysophospholipase 1)
- LYPLA2 (lysophospholipase 2)
- MOGAT2 (monoacylglycerol O-acyltransferase 2)
- PCTP (phosphatidylcholine transfer protein)
- PCYT1A (phosphate cytidylyltransferase 1A, choline)
- PCYT1B (phosphate cytidylyltransferase 1B, choline)
- PEBP1 (phosphatidylethanolamine binding protein 1)
- PEBP4 (phosphatidylethanolamine binding protein 4)
- PEMT (phosphatidylethanolamine N-methyltransferase)
- PITPNA (phosphatidylinositol transfer protein alpha)
- PITPNB (phosphatidylinositol transfer protein beta)
- PITPNM1 (phosphatidylinositol transfer protein membrane associated 1)
- PITPNM2 (phosphatidylinositol transfer protein membrane associated 2)
- PITPNM3 (PITPNM family member 3)
- PLA2G10 (phospholipase A2 group X)
- PLA2G12A (phospholipase A2 group XIIA)
- PLA2G12B (phospholipase A2 group XIIB)
- PLA2G15 (phospholipase A2 group XV)
- PLA2G1B (phospholipase A2 group IB)
- PLA2G2A (phospholipase A2 group IIA)
- PLA2G2C (phospholipase A2 group IIC)
- PLA2G2D (phospholipase A2 group IID)
- PLA2G2E (phospholipase A2 group IIE)
- PLA2G2F (phospholipase A2 group IIF)
- PLA2G3 (phospholipase A2 group III)
- PLA2G4A (phospholipase A2 group IVA)
- PLA2G4B (phospholipase A2 group IVB)
- PLA2G4C (phospholipase A2 group IVC)
- PLA2G4D (phospholipase A2 group IVD)
- PLA2G4E (phospholipase A2 group IVE)
- PLA2G4F (phospholipase A2 group IVF)
- PLA2G5 (phospholipase A2 group V)
- PLA2G6 (phospholipase A2 group VI)
- PLB1 (phospholipase B1)
- PLCD3 (phospholipase C delta 3)
- PLD1 (phospholipase D1)
- PLD2 (phospholipase D2)
- PLD3 (phospholipase D family member 3)
- PLD4 (phospholipase D family member 4)
- PLD6 (phospholipase D family member 6)
- PLSCR1 (phospholipid scramblase 1)
- PLSCR2 (phospholipid scramblase 2)
- PLSCR3 (phospholipid scramblase 3)
- PLSCR4 (phospholipid scramblase 4)
- PLSCR5 (phospholipid scramblase family member 5)
- PLTP (phospholipid transfer protein)
- PNPLA6 (patatin like domain 6, lysophospholipase)
- PTDSS1 (phosphatidylserine synthase 1)
- SCGB1A1 (secretoglobin family 1A member 1)
- SGMS1 (sphingomyelin synthase 1)
- SGMS2 (sphingomyelin synthase 2)

Set: PC(15:0/22:5(7Z,10Z,13Z,16Z,19Z))
Link: http://www.hmdb.ca/metabolites/HMDB07957
